Set: CAMK2B
Species: Homo sapiens
Database: Harmonizome dataset KEA Substrates of Kinases
Description: calcium/calmodulin-dependent protein kinase II beta. The product of this gene belongs to the serine/threonine protein kinase family and to the Ca(2+)/calmodulin-dependent protein kinase subfamily. Calcium signaling is crucial for several aspects of plasticity at glutamatergic synapses. In mammalian cells, the enzyme is composed of four different chains: alpha, beta, gamma, and delta. The product of this gene is a beta chain. It is possible that distinct isoforms of this chain have different cellular localizations and interact differently with calmodulin. Alternative splicing results in multiple transcript variants. [provided by RefSeq, May 2014] (NCBI Entrez Gene Database, 816)
Link: http://www.ncbi.nlm.nih.gov/gene/816
Set type: kinase
Association: substrate-kinase associations from low-throughput or high-throughput phosphoproteomics data
Measurement: association by data aggregation

Genes (30):
CAMK2B, GFAP, ADCY3, GRIN2A, KCND2, PEA15, RXRG, THRB, TH, CREB1, STMN1, PLA2G4A, GRIN2B, ETS1, QDPR, DLG1, HSF1, PRKAA1, PLCB3, ATP2A2, CEBPB, FLNA, CFL2, KRT8, MYLK,
VPS72, KRT18, PPP1R14A, COL4A3, GRIA1
